Organism: Sus scrofa
Source: Gene Ontology annotations
Aspect: biological process
Evidence codes: IEA electronic annotation; ISS sequence or structural similarity

Genes annotated directly (2):
- HMOX1 (heme oxygenase 1): involved in, IEA; ISS
- TLR4 (toll like receptor 4): involved in, IEA

Further genes annotated to more specific terms (2):
- HIF1A (hypoxia inducible factor 1 subunit alpha)
- F2R (coagulation factor II thrombin receptor)

GO term: wound healing involved in inflammatory response
The series of events that restore integrity to damaged tissue that contribute to an inflammatory response.
Identifier: GO:0002246
Parent terms: is a wound healing; part of inflammatory response to wounding
Child terms with annotated genes: connective tissue replacement involved in inflammatory response wound healing (2)
